telomerase RNA binding
Caenorhabditis elegans, Gene Ontology annotations

Binding to the telomerase RNA template.

Identifier: GO:0070034
Parent terms: is a RNA binding
Aspect: molecular function
Evidence codes: IBA biological aspect of ancestor

Genes annotated directly (2):
- nola-3 (Putative H/ACA ribonucleoprotein complex subunit 3): enables, IBA
- smg-6 (PIN domain-containing protein;PINc domain-containing protein): enables, IBA
